chromatoid body
Bos taurus, Gene Ontology annotations

A ribonucleoprotein complex found in the cytoplasm of male germ cells, composed of exceedingly thin filaments that are consolidated into a compact mass or into dense strands of varying thickness that branch to form an irregular network. Contains mRNAs, miRNAs, and protein components involved in miRNA processing (such as Argonaute proteins and the endonuclease Dicer) and in RNA decay (such as the decapping enzyme DCP1a and GW182).

Identifier: GO:0033391
Parent terms: is a cytoplasmic ribonucleoprotein granule
Aspect: cellular component
Evidence codes: IDA direct assay; IEA electronic annotation; ISS sequence or structural similarity

Genes annotated directly (3):
- DDX25 (DEAD-box helicase 25): located in, IEA; ISS
- DDX4 (DEAD-box helicase 4): located in, IDA PMID:10781947
- TDRD5 (tudor domain containing 5): located in, IEA; ISS

Genes annotated directly: located in, IEA (7):
PRRC2A, TDRD7, LOC615258, PIWIL1, SMG1, CLOCK, PIWIL2
